Organism: Mus musculus
Source: Gene Ontology annotations
Aspect: biological process
Evidence codes: IDA direct assay; IEA electronic annotation; IMP mutant phenotype; ISO sequence orthology

Genes annotated directly (3):
- Coxfa4l2 (cytochrome c oxidase associated subunit FA4L2): involved in, IDA PMID:22100406; IDA PMID:34724256; IEA; ISO
- Dnajc15 (DnaJ heat shock protein family (Hsp40) member C15): acts upstream of or within, IMP (occurs in heart; negatively regulates mitochondrial electron transport, NADH to ubiquinone) PMID:23530063
- Fmc1 (formation of mitochondrial complex V assembly factor 1): acts upstream of or within, IMP PMID:29371327

GO term: negative regulation of mitochondrial electron transport, NADH to ubiquinone
Any process that stops, prevents or reduces the frequency, rate or extent of mitochondrial electron transport, NADH to ubiquinone.
Identifier: GO:1902957
Synonyms: down regulation of mitochondrial electron transport, NADH to ubiquinone; down regulation of oxidative phosphorylation, NADH to ubiquinone; down-regulation of mitochondrial electron transport, NADH to ubiquinone; down-regulation of oxidative phosphorylation, NADH to ubiquinone; downregulation of mitochondrial electron transport, NADH to ubiquinone; downregulation of oxidative phosphorylation, NADH to ubiquinone
Parent terms: is a regulation of mitochondrial electron transport, NADH to ubiquinone; is a negative regulation of mitochondrial ATP synthesis coupled electron transport
Regulates: negatively regulates mitochondrial electron transport, NADH to ubiquinone
